Organism: Homo sapiens
Source: GeneSigDB
Tissue: Leukemia
Study organism: Human
Platform: Custom cDNA Array
Source paper: PMID 15843827, TableS71

Genes (89):
RPL12, PLK1, KCTD9, ZMYND8, H2AZ1, FHL1, PAX5, PRDX1, COPS3, CD81, RNASET2, RPS5, CHD7, SERPINB1, RHOH, LRRC8C, HIRA, TYRP1, CEP55, CNEP1R1, ACTA2, AURKA, PLEKHA5, OSTM1, SNX2,
PLCG2, HDAC1, UBE2E1, CCDC50, KIF20B, RERE, GRAP2, YPEL3, PIK3AP1, COQ8A, HLA-DMA, HLA-DQA2, SGMS1, ASF1A, CREBBP, TGIF2, IGHM, DGKD, KPNA2, PDE4B, CD3G, DLGAP5, AL662842.1, RPS28, SCARB1,
MAPRE1, DIPK1B, RAD21, GATA3, RBMS1, RPL35A, KCNMB1, IGLL1, STOX1, CD79A, LRIG1, CSRNP2, EXOSC9, STRBP, THAP12, CDKN1A, TMX4, MELK, MYH11, HNRNPLL, FOXO1, RILP, IL7R, IRF4, ARRDC2,
AMH, SWAP70, RPL7A, ATF5, TSC22D3, TMEM59, LAPTM4A, NCF4, FXYD2, GPX4, TLE4, NFIX, LCK, VCL

Table S7 Table showing the genes identified by discriminatory analysis comparing B-lineage ALL with T-cell ALL (P 0.002) *Value from discriminatory analysis  with a high value indicating a high correlation with the classes 2.
# The minus (-) sign indicates relative upregulation in B-lineage ALLs  and a plus (+) sign indicates upregulation in T-cell ALL. 

Signature: Leukemia_Andersson05_114genes
